Carboxydothermus hydrogenoformans Z-2901: curated Gene Ontology annotations
Source: UniProt-GOA
Evidence codes: IGC genomic context; IPI physical interaction; ISS sequence or structural similarity; NAS non-traceable author statement

ATPase-coupled phosphate ion transmembrane transporter activity (molecular function, GO:0015415)
- CHY_0785 (Phosphate-binding protein): enables, IGC PMID:15347579

DNA binding (molecular function, GO:0003677)
- CHY_1686 (IstB-like ATP-binding domain-containing protein): enables, NAS PMID:16311624
- CHY_1568 (DNA polymerase, X family): enables, NAS PMID:16311624

DNA-directed DNA polymerase activity (molecular function, GO:0003887)
- CHY_1568: enables, NAS PMID:16311624

catalytic activity (molecular function, GO:0003824)
- moaD (Molybdopterin converting factor, subunit 1): enables, NAS PMID:16311624

double-stranded DNA binding (molecular function, GO:0003690)
- CHY_1465 (Putative small acid-soluble spore protein): enables, NAS PMID:16311624

glycerol kinase activity (molecular function, GO:0004370)
- glpK (Glycerol kinase): enables, ISS

identical protein binding (molecular function, GO:0042802)
- CHY_0413 (Thermosome, alpha subunit): enables, IPI with UniProtKB:Q3AF10 PMID:21057109

phosphate ion binding (molecular function, GO:0042301)
- CHY_0785: enables, IGC PMID:15347579

ATP-binding cassette (ABC) transporter complex (cellular component, GO:0043190)
- CHY_0785: part of, IGC PMID:15347579

DNA replication (biological process, GO:0006260)
- CHY_1686: involved in, NAS PMID:16311624
- CHY_1568: involved in, NAS PMID:16311624

DNA topological change (biological process, GO:0006265)
- CHY_1465: involved in, NAS PMID:16311624

Mo-molybdopterin cofactor biosynthetic process (biological process, GO:0006777)
- moaD: involved in, NAS PMID:16311624

glycerol metabolic process (biological process, GO:0006071)
- glpK: involved in, ISS

phosphate ion transport (biological process, GO:0006817)
- CHY_0785: involved in, IGC PMID:15347579

viral process (biological process, GO:0016032)
- CHY_1686: involved in, NAS PMID:16311624
